GO0033634 positive regulation of cell cell adhesion mediated by integrin
Mus musculus, miEAA, miRWalk GO mature

microRNAs (2):
mmu-miR-122-5p mmu-miR-199a-5p
